Organism: Homo sapiens
Source: miEAA, miRTarBase mature

microRNAs (1):
- hsa-miR-26b-5p

microRNA set: GSTA1
